# protein transport to vacuole involved in ubiquitin-dependent protein catabolic process via the multivesicular body sorting pathway

Organism: Macaca mulatta
Source: Gene Ontology annotations
Aspect: biological process
Evidence codes: IBA biological aspect of ancestor; IEA electronic annotation

The process of directing proteins towards the vacuole that contributes to protein catabolism via the multivesicular body (MVB) pathway.

Genes annotated directly (1):
- VPS36 (vacuolar protein sorting 36 homolog): involved in, IEA; IBA

Genes annotated directly: involved in, IBA (5):
STAM, VPS25, PTPN23, VPS28, SNF8

Identifier: GO:0043328
Synonyms: protein targeting to vacuole during ubiquitin-dependent protein breakdown via the MVB pathway; protein targeting to vacuole during ubiquitin-dependent protein degradation via the MVB pathway; protein vacuolar targeting during ubiquitin-dependent protein catabolic process via the MVB pathway; protein vacuolar targeting during ubiquitin-dependent protein catabolism via the MVB pathway; protein-vacuolar targeting during ubiquitin-dependent protein breakdown via the MVB pathway; protein-vacuolar targeting during ubiquitin-dependent protein degradation via the MVB pathway
Parent terms: is a intracellular protein transport; is a late endosome to vacuole transport via multivesicular body sorting pathway; is a protein localization to vacuole; is a establishment of protein localization to vacuole; part of ubiquitin-dependent protein catabolic process via the multivesicular body sorting pathway
